# dilated cardiomyopathy 1W

Organism: Rattus norvegicus
Source: Rat Genome Database disease ontology annotations
Evidence codes: ISO sequence orthology

A dilated cardiomyopathy that has material basis in mutation in the VCL gene on chromosome 10q22.2.

Genes annotated directly (1):
- Vcl (vinculin): ISO from CTD; ISO from OMIM; ISO from ClinVar PMID:11815424

Identifier: DOID:0110446
Synonyms: CMD1W
Parent terms: is a monogenic disease; is a dilated cardiomyopathy
